Relations of Homo sapiens IRF2BPL in curated interaction databases, through Pathway Commons

IRF2BPL interacts with AGO2 (BioGRID) [PMID 29955039]; AR (BioGRID) [PMID 34585037, 35785414]; BAG2 (BioGRID) [PMID 33961781]; BRD4 (BioGRID) [PMID 32416067]; CFAP298 (BioGRID) [PMID 35831314]; CTNNB1 (BioGRID) [PMID 29374064, 35733354]; CUL3 (BioGRID) [PMID 35563538]; DCK (BioGRID) [PMID 33961781]; DNM1 (BioGRID) [PMID 22863883]; ELAVL1 (BioGRID) [PMID 19322201]; ESR2 (BioGRID) [PMID 29509190]; ETFB (BioGRID) [PMID 22939629]; FANCD2 (BioGRID) [PMID 22863883]; FHIP1B (IntAct) [PMID 34882091]; FOSL2 (IntAct/BioGRID) [PMID 26186194, 28514442, 33961781]; HIBCH (BioGRID) [PMID 22939629]; HSPA1A (BioGRID) [PMID 32687490]; HSPA1B (BioGRID) [PMID 32687490]; HSPA7 (BioGRID) [PMID 32687490]; HSPA8 (BioGRID) [PMID 32687490]; IRF2 (IntAct/BioGRID) [PMID 21903422, 28514442, 30833792, 33961781]; IRF2BP1 (IntAct/BioGRID) [PMID 21444724, 28514442, 33961781, 35831314]; IRF2BP2 (BioGRID) [PMID 21444724, 26344197, 26593974, 35831314]; KCTD17 (BioGRID) [PMID 33961781]; KLF10 (IntAct/BioGRID) [PMID 35140242].
IRF2BPL interacts with MEN1 (BioGRID) [PMID 35850772]; MKI67 (IntAct/BioGRID) [PMID 26949251]; NADK2 (BioGRID) [PMID 22939629]; NKX2-1 (BioGRID) [PMID 28192407]; NPM3 (BioGRID) [PMID 22863883]; NSF (BioGRID) [PMID 22939629]; NTRK1 (BioGRID) [PMID 25921289]; PRNP (BioGRID) [PMID 36543142]; RBM39 (BioGRID) [PMID 16051665]; RC3H1 (BioGRID) [PMID 31451648]; RNF169 (IntAct) [PMID 21252943]; SCRIB (BioGRID) [PMID 33961781]; SOX5 (IntAct/BioGRID) [PMID 35140242]; SOX6 (IntAct/BioGRID) [PMID 35140242]; TBK1 (BioGRID) [PMID 37506885]; TRIM67 (BioGRID) [PMID 36215168]; TSG101 (IntAct/BioGRID) [PMID 35044719]; UBE2Q1 (IntAct/BioGRID) [PMID 19690564]; VGLL4 (IntAct/BioGRID) [PMID 26186194, 28514442, 33961781]; VIRMA (BioGRID) [PMID 29507755].
IRF2BPL is in a complex with IRF2BP1 (CORUM) [PMID 21444724]; IRF2BP2 (CORUM) [PMID 21444724].